EPI-1640-1 (MAP2K6)
Homo sapiens, Harmonizome dataset NURSA Protein Complexes

Set type: protein complex
Association: protein-protein complex associations by identification of protein in complex recovered using IP-MS
Measurement: protein complex by immuno-precipitation followed by mass spectrometry

Genes (34):
- ACTG2 (actin gamma 2, smooth muscle)
- CRBN (cereblon)
- DCD (dermcidin)
- DSG1 (desmoglein 1)
- EEF1A1 (eukaryotic translation elongation factor 1 alpha 1)
- EEF1A2 (eukaryotic translation elongation factor 1 alpha 2)
- EEF1G (eukaryotic translation elongation factor 1 gamma)
- FLNA (filamin A)
- FUBP1 (far upstream element binding protein 1)
- H4C1 (H4 clustered histone 1)
- HSPA1B (heat shock protein family A (Hsp70) member 1B)
- HSPA2 (heat shock protein family A (Hsp70) member 2)
- HSPA5 (heat shock protein family A (Hsp70) member 5)
- HSPA6 (heat shock protein family A (Hsp70) member 6)
- HSPA8 (heat shock protein family A (Hsp70) member 8)
- HSPB1 (heat shock protein family B (small) member 1)
- IPO11 (importin 11)
- LMNA (lamin A/C)
- MAP2K6 (mitogen-activated protein kinase kinase 6)
- NUMA1 (nuclear mitotic apparatus protein 1)
- RAB33B (RAB33B, member RAS oncogene family)
- RTN4RL1 (reticulon 4 receptor like 1)
- RUVBL2 (RuvB like AAA ATPase 2)
- TPX2 (TPX2 microtubule nucleation factor)
- TUBA1C (tubulin alpha 1c)
- TUBA3E (tubulin alpha 3e)
- TUBB (tubulin beta class I)
- TUBB2A (tubulin beta 2A class IIa)
- TUBB4B (tubulin beta 4B class IVb)
- TUBB6 (tubulin beta 6 class V)
- TUBB7P (tubulin beta 7 pseudogene)
- UBQLN1 (ubiquilin 1)
- UBQLN4 (ubiquilin 4)
- VIM (vimentin)
